Organism: Homo sapiens
Source: Harmonizome dataset CCLE Cell Line Gene CNV Profiles (part 2 of 2)
Set type: cell line
Association: gene-cell line associations by copy number variation of gene across cell lines
Measurement: copy number variation by microarray

High copy number, continued:
LINC00305, AVPR1A, MEX3C, PSMA8, SERPINB8, BMAL1, LOC100505776, HMSD, BTBD10, SERPINB10, HOXC9, HOXC8, HOXC6, MIR196A2, HNRNPA1, LOC100240735, HOXC13-AS, NFE2, HOTAIR, LOC100240734, HOXC11, HOXC10, HOXC13, HOXC12, LINC02381,
KRT81, SLC61A1, CBX5, MIR3198-2, SMUG1, MIR148B, GPR84, CCDC184, OR10AD1, IL21R-AS1, KRT76, MKI67, PDE3B, IL4R, MYG1, PFDN5, OR2V2, SOCS6, ITGA7, BLOC1S1, BLOC1S1-RDH5, CSAD, ITGB7, DIPK1C, SCARB1,
KRT6B, KRT6A, KRT5, MGAT4C, NETO1, MMP16, DCC, PXN-AS1, PXN, MGMT, SBF2, RNF10, SERPINB2, TAOK3, MIR4743, DCAF4L2, HDHD2, IER3IP1, NPS, ATP5F1A, SMAD2, CNPY2, DOK6, KRT8, FAR1,
TMEM132C, KRT18, COX6A1, TRIAP1, TAF4B, MIR615, FLJ12825, HOXC5, HOXC4, LOC400654, HS3ST4, ARK2N, RARG, ASB8, RRAS2, FLJ21408, COPZ1, ZNF385A, FOXI2, ITGA5, STIM1, IL21R, RRM1, AAAS, HAUS1,
PFKM, MIR5583-2, MIR5583-1, EBF3, MIR4297, KRT6C, AQP4-AS1, MAGEA8, LOC100506082, PLA2G1B, SIRT4, FECH, ONECUT2, NARS1, ST8SIA3, NRAV, COQ5, ADAM12, PIAS2, KRT84, BOD1L2, LINC-ROR, ANKS4B, ABCA15P, CRYM,
LOC284294, SLC39A5, DYM, ZNF664-RFLNA, PMAIP1, GLRX3, B3GALT2, IL23A, PAN2, APOF, STAT2, CCDC60, CHST11, RXYLT1, WASF2, MSI1, GATC, SRSF9, DYNLL1, IGFBP6, MC4R, TARBP2, AMHR2, PRR13, MAP3K12,
PCBP2, ESYT1, MYL6, MYL6B, ELOA3BP, ELOA2, ELOA3DP, ELOA3P, KATNAL2, CTAGE7P, C10orf143, KICS2, CDH20, PRLHR, MIP, OR52E4, MIR3591, MIR122, SPRYD4, PPM1H, TIMELESS, SP7, TXNL1, CLRN3, ATP5F1B,
BAZ2A, SNORD59B, SNORD59A, LOC729950, BNIP3, RBMS2, ARK2C, PPP2R2D, ANKRD52, KDM8, NSMCE1, MIR4744, LOC100505549, PEX2, DKK3, NCOR2, RBIS, AQP4, SPON1, CHST9, SNORA37, ZC2HC1A, IL7, PKIA, MBD2,
C18orf54, POLI, STARD6, LOC643339, SMARCC2, SERPINB7, MIR4529, HEY1, E2F5, LOXHD1, TMTC2, NUDT4, BTNL8, GSG1L, LOC643542, ZFHX4-AS1, COQ10A, CS, ZFHX4, CA13, CA3, CA2, KRT83, FAM204A, PHLPP1,
PARVA, SP1, SOAT2, PTGES3, SERPINB5, SERPINB13, SERPINB12, SERPINB4, ZCCHC2, VPS4B, KDSR

Low copy number (1566):
SRD5A2, TP53I3, FKBP1B, SPIN2A, OSR1, SLC35F6, PFN4, ZNF513, PRR30, RRN3P2, WDCP, GPN1, EMILIN1, PREB, TRIM54, KRTCAP3, LINC00954, ITSN2, SLC4A1AP, LAPTM4A, SPATA31H1, RSAD2, KCNK3, FNDC4, MATN3,
APOB, FAAH2, MPV17, ABHD1, ZXDB, NRBP1, LDAH, SUPT7L, AGBL5, TTC32, GTF3C2-AS1, SPIN3, SNX17, KHK, RHOB, ATRAID, MIR3125, TMEM214, GCKR, DOCK3, SLC30A3, LOC100506474, IFT172, EHD3, PPARG,
GRASLND, SLC5A6, UCN, MAPRE3, DNAJC5G, LOC645949, EIF2B4, GTF3C2, WDR35, MFSD2B, OST4, FTH1P3, CENPA, CGREF1, CCDC121, TCF23, PPM1G, MIR4757, BABAM2-AS1, GDF7, FAM228B, FAM228A, LOC100505716, PELI1, SF3B6,
DAZL, DPH3, OXNAD1, MIR4270, METTL6, SH3BP5-AS1, MIR563, COL6A4P1, CAPN7, CCDC174, MRPS25, FGD5-AS1, LSM3, ANKRD28, HDAC11, TIMP4, NIPSNAP3A, NIPSNAP3B, MIR4263, SGO1-AS1, SGO1, TAMM41, NR1D2, OXSM, LINC00692,
NGLY1, LINC00691, TOP2B, MIR4442, LRRC3B, DCLK3, EPM2AIP1, CHCHD4, PDCD6IP, SUSD5, GPD1L, UBP1, MIR128-2, THRB-AS1, MIR4792, FAM194C, ACTR8, SELENOK, IL17RB, RFT1, LRTM1, ESRG, MKRN2OS, RPL32, SNORA7A,
TMEM40, TSEN2, MKRN2, EIF1B, FGD5, CCK, POMGNT2, HIGD1A, CYP8B1, KRABD1, SNRK-AS1, SNRK, ACTR3BP5, FAM238B, PDSS1, FAM238A, ITGB1, ZEB1-AS1, ARHGAP12, LINC00999, LYZL2, MASTL, YME1L1, ACBD5, LRRC37A6P,
DOC2B, UBXN2A, MTPAP, MAP3K8, PTCHD3P1, LYZL1, RAB18, LINC00837, WAC-AS1, FHL5, UFL1, AZI2, CMC1, RPL14, ZNF620, ZNF621, ZNF619, AGAP5, SYNPO2L, POFUT4, CHCHD1, ZSWIM8, ENTPD3, FGF13, CMPK2,
RBSN, LINC00309, SLC22A13, OXSR1, GHRLOS, GHRL, LINC00852, PLCL2, MIR3714, EAF1, LINC00838, KLHL40, CCDC13-AS1, CCDC13, NKTR, ZBTB47, SS18L2, SEC22C, TMPPE, STT3B, HACL1, ATAD2B, PP2D1, EFHB, FBXL2,
DHTKD1, MIR4480, LOC283070, SEC61A2, NUDT5, UPF2, MCM10, MIR1265, MEIG1, PRPF18, OPTN, MINDY3, ALKAL2, FAM171A1, DCLRE1C, LINC01115, PPIAP30, CDNF, SUV39H2, TMEM18, ACBD7, OLAH, SFTA1P, RPP38, RPP38-DT,
TMEM255A, SOWAHD, LINC00632, ZXDA, RBKS, UPF3B, FLT1, TRIB2, IKZF2, CDR1, ZBTB33, RPL39, SNORA69, XDH, SOX3, SPANXB1, CAPN14, RHOXF1, RNF113A, MRPL33, NKAP, NKAPP1, ABHD14A-ACY1, POC1A, GPR62,
RRP9, PCBP4, ACY1, RAD54L2, XPC, ALAS1, TWF2, LINC00696, GRIP2, RBM15B, GRM2, MANF, COLQ, ABHD14A, ANKRD16, NR2C2, PARP3, MIRLET7G, IL15RA, TLR9, PPM1M, ABHD14B, RPL29, IQCF6, IQCF4P,
IQCF5, IQCF2, IQCF3, IQCF1, NUP210, CALML3, CALML5, TUBAL3, NET1, MIR3155B, MIR3155A, UCN3, RBM17, PRKCQ-AS1, PRKCQ, VENTXP7, HRH1, SLC6A1-AS1, NKIRAS1, LINC00606, SATB1, RPL15, UBE2E1, NEK10, EOMES,
OSBPL10-AS1, MLH1, ZNF860, DYNC1LI1, CMTM6, SNTN, PRICKLE2-AS3, PRICKLE2-AS2, PSMD6, PSMD6-AS2, LINC00994, PRICKLE2-AS1, SH3BP5, PRKCD, CACNA2D3-AS1, STIMATE-MUSTN1, STIMATE, MUSTN1, DCP1A, GDI2, TASOR2, CNOT10, GPR63, GPR119, UTP14A,
SLC25A14, RBMX2, RAB33A, ENOX2, ZDHHC9, IGSF1, OR13H1, ETDB, SMIM10L2B, SMIM10L2A, ZNF449, INTS6L, CRTAP, SNORA6, SNORA62, RPSA, CSRNP1, WDR48, ABCB5, SLC25A38, XIRP1, GORASP1, CCR8, ACVR2B-AS1, ACVR2B,
MOBP, HSD17B7P2, SEPTIN7P9, LYZL4, ZNF25, ACKR2, ZNF662, LOC100129055, GASK1A, ZNF33A, ABHD5, EXOSC7, CDCP1, TCAIM, CLEC3B, ZNF445, ZNF33BP1, ZNF35, ZNF660, ZNF197, KIAA1143, ZNF501, ZNF502, ZKSCAN7, TMEM158,
XCR1, CCR9, CXCR6, LZTFL1, MTRNR2L7, CCR1, PTH1R, FZD8, MIR4683, GJD4, CREM, PRSS42P, APBB1IP, CUL2, ALS2CL, KIF5B, PRSS50, LOC100132146, LRRC2, CCR2, CCR3, CCR5, JCAD, CCRL2, BAMBI,
PRSS46P, MIR604, MIR938, WAC, ENTPD3-AS1, SNORD19, SNORD69, NEK4, SNORD19B, SPCS1, CHDH, GPR158-AS1, THNSL1, COMMD3, SPAG6, LOC100499489, LOC100130992, EBLN1, COMMD3-BMI1, BMI1, C10orf67, PTF1A, OTUD1, CMTM8, C3orf49,
THOC7, CCDC7, DENND6A, ARHGEF3-AS1, APPL1, TASOR, ASB14, ARF4, SEC24C, GLUD1P3, BMS1P4, BRK1, FANCD2OS, LOC401052, CIDECP1, EMC3, FANCD2, BRPF1, OGG1, CAMK1, TADA3, ARPC4, CPNE9, CIDEC, PRRT3-AS1,
CRELD1, JAGN1, PRRT3, IL17RE, VHL, CAV3, ARHGEF6, BRS3, CD40LG, MIR934, HTATSF1, FHL1, GPR101, MAP7D3, ADGRG4, SRD5A1P1, SNORD61, RBMX, MIR505, CXorf66, MIR504, FGF13-AS1, MIR4791, KCNH8, SEPHS1,
MIR3136, TMF1, MIR4272, KBTBD8, ODAD2, CELF2-AS2, SLMAP, PDHB, KCTD6, RPP14, ACOX2, FAM107A, NRADDP, CCDC12, NBEAL2, PTCHD3, ST8SIA6-AS1, ST8SIA6, TRDMT1, ITIH2, KIN, ATP5F1C, MSRB2, DPYSL5, IDI1,
IDI2-AS1, IDI2, GTPBP4, LARP4B, LINC00200, UCMA, BEND7, AKR1C1, AKR1C8, MANCR, LINC00705, APRG1, MYD88, PLCD1, VILL, MIR26A1, SEC13, HSPA14, DCAF1, CAMP, MIR4443, CDC25A, SPINK8, NME6, TREX1,
ZNF589, CCDC51, PLXNB1, TMA7, ATRIP, NRP1, UCN2, SHISA5, CCZ1, ZEB1, HHATL, NEBL-AS1, MIR1915, MIR1915HG, NEBL, MIR4675, SKIDA1, HACD1, ARL5B, CCR4, APEH, MST1, BSN-DT, BSN, CDHR4,
RPUSD3, RNF123, AMIGO3, GMPPB, INKA1, MIR5193, UBA7, MST1R, MON1A, CAMKV, TRAIP, EIF1B-AS1, BTD, ZNF512, KAT2B, RAB5A, PUM2, FGD5P1, LINC00710, PROSER2-AS1, PHYH, NMT2, DCAF12L1, PRR32, DALRD3,
WDR6, MIR425, NDUFAF3, MIR191, IMPDH2, ECHDC3, STEEP1, SPIN2B, FBH1, SPANXC, LAMP2, MAGEC2, TPO, UBE2A, NDUFA1, ATP1B4, CT47A7, CT47A4, CT47A3, CT47A2, CT47A1, CT47A9, CT47A8, GLUD2, MIR766,
LDOC1, CUL4B, CT47B1, CT47A6, CT47A5, RNF144A, CT47A12, CT47A11, CT47A10, LINC00620, LOC399715, P4HTM, C1QL3, STAC, TRANK1, SLC25A20, MIR4793, PRICKLE2, IP6K2, PRKAR2A, ITIH4, ARPP21, MIR548AI, RFTN1, ARHGAP36,
SMARCA1, TAF3, BCORL1, APLN, XPNPEP2, ZNF280C, AIFM1, SASH3, RAP2C, STK26, HPRT1, PHF6, MIR450A1, MIR450A2, MIR424, MIR503, MIR450B, MIR542, MIR503HG, PLAC1, LINC00629, SMIM10, CAND2, RTL8B, RTL8A,
RTL8C, ZNF75D, CT55, LIMD1, LIMD1-AS1, SACM1L, MIR564, TMEM42, TGM4, KIF15, GAD2, MYO3A, TTC21A, MIR138-1, LARS2-AS1, ZNF37A, SLC6A20, ZNF248, THEMIS, ANKRD26, MYL3, EPC1, MIR603, CRIPTO, TMIE,
RTP3, CCNY, TMEM89, SLC26A6, CELSR3, GLT8D1, GNL3, ENKUR, DNAJC1, PITRM1, ANKRD30A, PDE12, LHFPL4, IL17RC, MTMR14, SSUH2, RAD18, THUMPD3-AS1, SETD5, LINC00892, MMGT1, SLC9A6, CT45A6, LINC00700, ADARB2-AS1,
ZIC3, CX3CR1, UBA3, LMOD3, ARL6IP5, NSUN6, PXK, DNASE1L3, FAM3D, VIM, CFAP20DC, SFMBT2, ITIH5, DNAH12, THUMPD3, USP6NL, DIP2C-AS1, MIR5699, CEP15, FEZF2, CSPG5, KLHL18, PTPN23, KIF9, AKR1C2,
FBXW12, KLF6, LRRFIP2, GOLGA4, DLEC1, ACAA1, TRIM71, IP6K1, TATDN2, MIR711, COL7A1, UQCRC1, SETD2, SLC39A12-AS1, LOC339862, RAF1, RBM5-AS1, RBM5, ARPC4-TTLL3, TTLL3, NAA80, HYAL3, IFRD2, GNAI2, LSMEM2,
SEMA3B, SLC22A14, SLC6A14, AGTR2, QARS, CT83, AKAP14, MIR1277, ZCCHC12, SLC25A5-AS1, LONRF3, PGRMC1, SLC25A5, IL13RA1, MIR4787, C3orf18, HEMK1, CISH, TTC7B, TPRXL, CDC123, ARIH2OS, WNT7A, MIR506, MIR514B,
MIR320D2, MCTS1, MIR507, MIR508, MIR510, MAGEC3, C1GALT1C1, MIR509-2, SEPTIN6, NKRF, MIR509-1, PTER, MIR509-3, MIR135A1, GLYCTK, TEX264, DUSP7, GATA3-AS1, FUT9, SLC6A1, SLC4A7, SUGCT, ARIH2, TKT, ITIH1,
NT5DC2, NISCH, UQCC5, SEMA3G, TNNC1, STAB1, LOC100129520, TFDP3, HS6ST2-AS1, USP26, MBNL3, MIR18B, MIR92A2, MIR106A, MIR363, MIR20B, MIR19B2, CCDC160, PABIR3, MOSPD1, PABIR2, ZDHHC3, SCN11A, EXOG, SCN10A,
TOPAZ1, MKX, PRTFDC1, ZCWPW2, HESX1, LINC00312, VGLL1, SAGE1, PROK2, GPR27, ABHD6, ADAMTS9-AS2, MIR1324, LINC00960, FRG2C, ZMYND11, LINC00870, SHQ1, PTPRG-AS1, MIR1226, ELP6, GXYLT2, AKR1E2, ARHGAP21, MLLT10,
PFKFB4, IHO1, GPX1, CIMIP7, LINC00534, NICN1, AMT, TCTA, DAG1, USP19, CCDC71, LAMB2, LAMB2P1, KLHDC8B, SLC38A3, GNAT1, SEMA3F, ZMYND10, NPRL2, CYB561D2, TMEM115, TUSC2, HYAL2, RASSF1, QRICH1,
ATXN7, MAPKAPK3, OXTR, WDR82, PROSER2, MIR514A3, MIR890, SLITRK2, MIR891A, MIR891B, MIR888, MIR514A2, IL2RA, TMEM43, SPANXD, LTF, ELF4, GPC4, DCAF12L2, GALNT14, ANO10, ABI1, SPATA12, MCF2, LARS2,
THRB, MAGI1-AS1, C3orf62, MIR4271, SMARCC1, DHX30, KIF9-AS1, AKR1C4, ENTPD4, ITIH3, UBE2E2, SYN2, HYAL1, RBM6, KLHL13, LINC00693, MIR1284, DNAH1, MAGEC1, SLC6A6, MIR892A, MIR892B, GATA3, NCKIPSD, SYNPR-AS1,
FRMD7, SLC6A11, DEFB131A, CTNNB1, WDR37, PBRM1, VGLL4, IL17RD, CAD, EOGT, FYCO1, FLNB, USP4, CMTM7, EBLN2, AKR1C6P, ASIC2, MYRIP, MIR4273, MIR5688, BABAM2, GLB1, KIAA1210, WDR44, ITGA8,
CACNA2D2, LINC00698, ITPR1, SLC25A26, GPC3, BHLHE40, EGOT, FRMD4B, LINC00707, F9, CCDC66, LRP1B, RYBP, PPP4R2, AKR1C3, MIR4790, LRRN1, XYLB, ETS2, EDEM1, SLC25A43, DOCK11, ACTRT1, BAP1, PHF7,
SPANXN1, KLHL29, CCDC3, CLASP2, CNTN4-AS2, BHLHE40-AS1, VIPR1, TRNT1, CADM2-AS2, SLC39A12, LMCD1, ATP11C, CT45A5, PGR, EIF4E3, MAP4, SYNPR, ARL8B, RHOA, GADL1, ACTR3BP2, HS6ST2, FIRRE, FAM133DP, CRBN,
ARMC3, LINC00701, GPR158, LINC00028, MCTS2, HM13, RARB, CCZ1B, LOC654342, FAM161A, CCT4, REM1, DEFB124, DEFB123, FAM95A, MIR514A1, IL5RA, HS1BP3, WNK1, MITF, ASB13, DEFB119, CELF2, PDZRN3, DEFB122,
DEFB121, SNORA70B, AHSA2P, FAM107B, ANKRD20A8P, TEKT4, LOC442028, GGT8P, CACNB2, DEFB118, STAM, ARHGEF3, ITGA9, XPO1, DEMA1, LOC339803, SANBR, PEX13, MIR548O2, MAL, ST6GAL1, SDC1, KCNIP3, PROM2, SCN5A,
DEFB116, DEFB115, SETMAR, SUMF1, SUCLG2, REL-DT, REL, PAPOLG, PUS10, ZNF514, ZNF2, MRPS5, FAM3B, PIP4K2A, GRIP1, TRIM43, LRIG1, CYTOR, BCL11A, USP34, MIR4432, SMYD1, FABP1, MIR4780, CADPS,
THNSL2, TRIM43B, AFF2, TGFBR2, FAHD2A, KRCC1, FOXI3, SNRNP200, ASTL, CIAO1, TMEM127, STARD7-AS1, STARD7, DUSP2, ITPRIPL1, ADRA2B, GPAT2, FAHD2CP, ARID5A, NEURL3, PCDH15, YPEL5, FBLN2, PTPRK, COL26A1,
FOXP1, COMMD1, OSBPL10, SRGAP3, DIP2C, RPIA, SPMIP9, EIF2AK3, RSU1, NCAPH, MIR3127, CNNM4, ANKRD39, ANKRD23, CNNM3, LMAN2L, FER1L5, KANSL3, ZNF717, MPP7, RAB11FIP5, FANCL, COX5B, VWA3B, CNGA3,
TAFA1, LOC1720, OCRL, KIAA1755, ANKRD36BP2, SEMA4C, FAM178B, SVIL, LBX2, PCGF1, TLX2, LBX2-AS1, WBP1, AUP1, MTHFD2, DQX1, MOGS, TTC31, LOXL3, CCDC142, MRPL53, DOK1, HTRA2, INO80B-WBP1, INO80B,
DGUOK, TET3, MOB1A, BOLA3-DT, CUBN, CDC42BPA, EMX1, SPR, SFXN5, CCT7, SMYD5, NOTO, PRADC1, FBXO41, STAMBP, C2orf78, DUSP11, ACTG2, TPRKB, LMCD1-AS1, NAT8B, PARD3B, SNRNP27, SNRPG, NFU1,
LOC100133920, MPHOSPH10, PAIP2B, MLLT10P1, TMSB10, CLEC4F, FIGLA, TXNDC9, LYG1, C2orf15, LIPT1, REG1CP, REG3A, CARMIL1, TENM1, ANKRD53, VAX2, OR7E91P, TEX261, TGFA, MIR4264, DCTN1, DCTN1-AS1, LCLAT1, C2orf81,
WDR54, RTKN, CD207, TIMCC, CCDC85A, TAFA4, MIR5000, PARD3, SLC4A5, HK2, M1AP, SEMA4F, BOLA3, LRRC4C, GKN2, BMP10, CYP26B1, ZNF638, EGR4, NAT8, ALMS1, VRK2, GCFC2, PCBP1-AS1, PCBP1,
LINC01816, C2orf42, MIR663B, MXD1, ASPRV1, MIR3126, PCYOX1, TIA1, GMCL1, RAB1A, SLC1A4, IQSEC1, ACTR1B, FUNDC2P2, UNC50, COA5, MGAT4A, ZAP70, EIF5B, MITD1, MRPL30, REV1, LYG2, TSGA10, CHST10,
PDCL3, LGALSL, MIR4434, LOC339807, NAGK, CD8A, ATP6V1B1, TRAK1, MIR4436A, FRG1BP, IRAK2, TBC1D5, LOC90784, ANTXR1, GFPT1, FRMD4A, SNORA36C, LOC400958, CEP68, FBXO48, TRABD2A, SUCLG1, C2orf92, EVA1A, LOC644838,
ETAA1, C1D, LONRF2, NMS, ANAPC1P1, MEIS1-AS3, SERTAD2, LBH, AGBL4, CHMP3, KDM3A, IL1A, IL1B, CKAP2L, IL37, SLC20A1, FLJ42351, CHCHD5, POLR1B, TTL, LRRTM1, MAT2A, LOC100630918, GGCX, SGCZ,
TMEM37, CFAP221, TMEM177, IL36RN, IL36A, IL36B, FOXD4L1, PAX8, PAX8-AS1, PTPN4, AAK1, RPL31, SNORD89, CNOT11, RNF149, MIR5696, TBC1D8, IL18RAP, MIR4772, IL33R, IL18R1, TFCP2L1, ANXA4, TSN, PLEK,
APLF, TMEM131, CNRIP1, PNO1, CAMK1D, TMEM182, SLC67A2, SLC9A2, AFTPH, MIR4778, REG1B, CRACDL, DYSF, ACTR2, IL36G, GKN1, MIR4779, TGOLN2, LOC284950, POLR1A, CAPG, VAMP5, VAMP8, SH2D6, TMEM150A,
C2orf68, RNF181, USP39, ATOH8, SFTPB, GNLY, LOC100499194, MIR4782, RNF103, MAGI1, ANKRD30BL, LINC01101, DBI, TMEM185B, DPP10-AS1, IL38, PSD4, KCMF1, DDX18, CCDC93, MRPL35, NIFK, ACTR3, DNAH6, INPP4A,
LINC01122, DNAAF10, PPP3R1, CD8B, SNORD94, PTCD3, REG3G, CEBPZ, SULT6B1, CEBPZOS, POLE4, CACNA1D, EXOC6B, ZC3H8, LOC389033, PTPN18, ZC3H6, RGPD8, ARHGAP25, ELMOD3, ST3GAL5, LINC01191, SLC35F5, RABL2A, INHBB,
ALMS1P1, C2orf76, INSIG2, EN1, C1QL2, PLXDC2, LOC100288911, RNU4ATAC, POU6F2, FEZ2, IL1R2, IMMT, MEIS1, PRKD3, GPATCH11, EIF2AK2, RFX8, FAM86DP, PRKD1, TMEM87B, MERTK, RAB6C, PROC, MIR4783, IWS1,
LIMS2, GPR17, MYO7B, IMP4, VMA22, SAP130, POLR2D, AMMECR1L, SFT2D3, POTEE, GPR148, RETSAT, MCEE, SCTR, RALB, ZNG1B, IL1R1, IL36R, CACNA2D3, SPANXA2-OT1, ECRG4, CENPO, PTRHD1, MAP4K4, VPS54,
EPB41L5, NDUFAF7, CCDC74A, LOC440910, RAB6D, FAM238C, LINC01120, LHCGR, STON1, FOXN2, CYP27C1, RAB6C-AS1, UGGT1, HS6ST1, WDR33, FAM168B, PLEKHB2, AMER3, GRM8, LOC285000, PPP1R21, SLC9A4, VIT, LINC03124, LINC01114,
POU3F3, PANTR1, LINC01102, MRPS9, FHL2, GPR45, TGFBRAP1, LOC401010, AUTS2, ERC2, MIR3679, STRN, FAR2P2, ANAPC1, GRM7, ROBO1, FBLN7, ERCC3, MAP3K2, ACMSD, CCNT2, CCNT2-AS1, MAP3K19, ARHGEF4, MSTN,
SMPD4, CLASP1, ALG1L2, ORMDL1, PMS1, MARCO, ASNSD1, SLC40A1, CT45A1, RAB3GAP1, NPAS2, LINC01106, HIBCH, TSLIG2, DDX11L2, MIR1301, AFF3, CLHC1, ZNF385D, HEATR5B, UXS1, TMEM247, CALM2, LINC01118, ATP6V1E2,
CRIPT, RHOQ, PIGF, MCFD2, TCF7L1, INPP1, PROKR1, CNTN3, DIRC1, MIR3606, MIR1245A, MIR1245B, AKAP19, CCDC74B, MED15P9, COL3A1, MIR3129, COL5A2, RGPD4, RGPD3, FAM138B, AADAC, ANKAR, CDRT15P3, DTNB,
POMC, DNAJC27, NEMP2, MFSD6, LOC100507600, SNAR-H, STPG4, LINC01119, MSH6, FBXO11, NCOA1, LOC285074, TUBA3D, CXCR4, MIR4784, NIFK-AS1

Gene set: DMS454
disease: carcinoma, small cell (Cell Line Ontology, CLO_0002798)
